# X-linked intellectual disability, Stocco Dos Santos type ORPHA:85288

Organism: Homo sapiens
Source: Enrichr library Orphanet Augmented 2021
Set type: genes associated with a disease
Resource: http://www.orphadata.org/

Genes (101):
MAGI2, FRMD4A, MYCT1, C1QTNF5, ANGPTL2, SEMA5A, DIPK2B, PLSCR4, ECSCR, FBXL7, FLT1, TMEM47, FREM1, ACVRL1, COL1A2, ZNF532, DCN, BGN, PREX2, GJA4, CALCRL, ARHGEF15, ZNF385D, APLNR, CDH13,
CDH11, MYLK, COL4A1, KALRN, SORBS1, MEDAG, IL33, ATP1A2, HEPH, CX3CL1, ADGRF5, JCAD, NAV1, ADGRL4, KDR, TNS1, ITIH5, CD34, LYVE1, RNASE1, LAMA4, FLRT2, SPARCL1, GALNT15, LDB2,
PEAK1, EMCN, RNF180, RBMS3, FGD5, NTM, CYYR1, DAAM2, CDH5, GJA5, PTPRD, SGIP1, SPARC, PCDH17, PDZD2, ZNF423, PTPRB, ROBO4, POSTN, RASL12, SORBS2, MMRN2, VWF, KIAA1755, HIF3A,
ADAMTS9, RHOJ, PHLDB1, ABI3BP, EDNRB, ABCA8, SHROOM4, TEK, CPXM2, LAMA2, FAM107A, RFTN2, CGNL1, CLEC14A, PDGFRA, TCF4, A2M, ZNF521, ITGA9, TIE1, NOX4, NOTCH4, ELN, SEMA6D, MXRA5,
RUNX1T1
